# branch elongation involved in salivary gland morphogenesis (GO:0060667)

Organism: Mus musculus
Source: miEAA, GO Annotations indirect mature

microRNAs (10):
mmu-miR-20a-5p mmu-miR-1943-5p mmu-miR-494-3p mmu-miR-31-5p mmu-miR-17-5p mmu-miR-882 mmu-miR-758-3p mmu-miR-338-3p mmu-miR-185-5p mmu-miR-3473a
